# IRF9 (interferon regulatory factor 9)

Organism: Homo sapiens
Source: ChEA3 tissue library, lymphatic
Content: genes co-expressed with the factor in samples of this tissue

Co-expressed genes (299):
LSP1, STAT1, NCF4, PARP9, HSH2D, TAPBP, TTC31, CD52, PSMB8, MYD88, RTP4, PSMB9, PIK3CD, UBE2L6, HPS1, EPSTI1, CCDC97, FGD3, SELPLG, BACC1, NCR2, PREX1, LPXN, STXBP2, TIPE2,
TINF2, PCIF1, MYO1F, RAC2, ZNF687, HPS3, DCAF11, IL12RB1, NMI, SIGLEC7, KCTD7, PSMB10, DAZAP2, SLA, PRAM1, PPCDC, KCNAB2, TRAF3IP3, SLC25A35, TEX30, PTPRCAP, BIN2, IST1, TAP1, CORO1A,
RPA2, HLA-C, RORC, GPR68, IFI35, MPZL3, ARHGAP9, NLRC3, PTPN7, M6PR, MFNG, SLFN12L, RP11-452D12.1, SPDYE8, JAML, SLC35A4, SH2D1B, AP1G2, HLA-A, STN1, NPRL2, CRACR2A, CD53, IKBKE, AC254944.1,
AC013264.1, GIT2, DPF2, IL16, ZKSCAN8, LTA4H, MYL12A, HCLS1, B9D2, TMEM229B, ARHGEF6, TRIM21, BIN3, SOS1, KIT, IL32, SPDYE9, DDX60, MYO1G, C1GALT1, FAM120B, TMIGD2, RNF4, AC096582.9, RPS6KA1,
STAP1, RPUSD3, NCR3, TYK2, SLC35G6, ADAM8, CYB561D2, ARSA, EMBP1, APOBEC3C, DOK1, DGLUCY, NCR1, MOB3A, MRTFA, RIPK3, COLQ, TXK, ENTPD1, SPDYE21, SPDYE11, ABT1, TREX1, CD96, IFITM1,
ABHD13, PIGS, TBC1D31, TEC, PSME2, LILRP2, IL2RG, MPG, PTGDR, ARHGAP30, CNBP, RPA1, CCR6, STK10, DOCK2, CDK2AP2, UCP2, TGOLN2, S100A4, CXCR6, LBHD1, NMUR1, POLR2G, CYBC1, ARL14EP,
DHPS, CLIC1, GPR132, LST1, MRFAP1L1, PIGV, CD58, NRM, GBP5, CD300C, RCBTB2, SPCS2P4, RBPJ, IRF1, JAGN1, USP4, HERC6, SGSH, TOMM20P2, HLA-B, SLF1, CENPK, CFL1, RP11-295B17.6, PDE6G,
DHX58, RP11-705C15.2, CCNDBP1, SF3A3P2, CASP9, HTATSF1P2, ZBP1, ANP32E, GOT2P3, UNC13D, EFCAB8, RP11-927P21.7, LAT2, HCFC1, LINGO4, TADA3, FERMT3, EDC3, EXOSC3P1, PPP1CA, SHKBP1, CHMP1A, MAP3K7, GPR15, OSBPL3,
SCYL3, DCLRE1C, SLC4A10, STAMBPL1, NFYC, TOR1A, EXOC2, TRGV7, WWP2, TADA1, RP11-615J4.4, ACOT8, AK3P5, YWHAZ, TMEM94, MAD2L1BP, APOBEC3G, ELOVL6, TAPBPL, IRF5, TFB1M, UBE3B, CD40LG, WDR54, NOD2,
ARPC4, DRG2, CENPCP1, TRGV9, EIPR1, SAMD9, CAPG, ALG12, ARHGDIB, B3GALT5, CD164, COMMD3, METTL23, CARD9, ZNF16, AC141586.5, CMTM6, CD82, TBCC, CELF2, B3GALT4, ID2, PIM2, RPSAP6, STK26,
TYRO3P, ZBTB16, ARPC3, KIF22, ICAM3, RP11-5N19.3, PRH1, NIPSNAP3B, TNFSF14, SASH3, RAE1, CEP72, HENMT1, CAPN12, PIK3R5, DHX35, IFI44, CTC-303L1.1, FAM217B, TRIM69, MITD1, NDUFS8, OSTF1, TAGLN2, PHTF2,
ABRACL, MGME1, ARMC7, WRAP73, RUNX2, PMS2P5, POGLUT2, STK17B, RNF34, HIF1AN, KLRB1, FANCF, GAB3, ATP8B4, RFC2, UBA7, RP4-742C19.12, B2M, GBP4, MCRS1, GU182353.1, SEPTIN7P1, IGHEP2, ACTB
